Acidosis
Homo sapiens, Enrichr library PheWeb 2019

Set type: genes mapped to variants associated with a trait
Resource: http://pheweb.sph.umich.edu/

Genes (21):
ADAMTS17, AMY1C, APCDD1, BBX, BCO1, CD276, CDH13, CLDN11, DUS2, EXOC3L1, GLUD2, MCTP2, MRPL42, PCSK6, PHAF1, RALYL, RIPOR1, RPS6KC1, SLC7A14, TENM4, TERB1
